positive regulation of B cell activation
Rattus norvegicus, Gene Ontology annotations

Any process that activates or increases the frequency, rate or extent of B cell activation.

Identifier: GO:0050871
Synonyms: positive regulation of B lymphocyte activation; positive regulation of B-cell activation; positive regulation of B-lymphocyte activation; up regulation of B cell activation; up-regulation of B cell activation; upregulation of B cell activation
Parent terms: is a regulation of B cell activation; is a positive regulation of lymphocyte activation
Regulates: positively regulates B cell activation
Child terms with annotated genes: positive regulation of B cell proliferation (48); B cell costimulation (4); positive regulation of B cell differentiation (19); positive regulation of isotype switching (31)
Aspect: biological process
Evidence codes: IEA electronic annotation; ISO sequence orthology; ISS sequence or structural similarity

Genes annotated directly (6):
- Ticam1 (TIR domain containing adaptor molecule 1): acts upstream of or within, ISO
- Il6 (interleukin 6): involved in, ISO
- Cd81 (Cd81 molecule): involved in, ISS; ISO
- Peli1 (pellino E3 ubiquitin protein ligase 1): acts upstream of or within, ISO
- Akirin2 (akirin 2): involved in, ISO
- Il4 (interleukin 4): acts upstream of or within, ISO

Genes annotated directly: involved in, IEA; ISO (5):
- Tlr9 (toll-like receptor 9)
- Tnip2 (TNFAIP3 interacting protein 2)
- Tnfsf4 (TNF superfamily member 4)
- Nod2 (nucleotide-binding oligomerization domain containing 2)
- Sh3kbp1 (SH3 domain-containing kinase-binding protein 1)

Further genes annotated to more specific terms (80):
- Ada (adenosine deaminase)
- Atad5 (ATPase family, AAA domain containing 5)
- Atp11c (ATPase phospholipid transporting 11C)
- Bad (BCL2-associated agonist of cell death)
- Bcl2 (BCL2, apoptosis regulator)
- Bcl6 (BCL6, transcription repressor)
- Bmi1 (BMI1 proto-oncogene, polycomb ring finger)
- Btk (Bruton tyrosine kinase)
- Card11 (caspase recruitment domain family, member 11)
- Cd27 (CD27 molecule)
- Cd28 (Cd28 molecule)
- Cd320 (CD320 molecule)
- Cd38 (CD38 molecule)
- Cd40 (CD40 molecule)
- Cd40lg (CD40 ligand)
- Cd74 (CD74 molecule)
- Cdkn1a (cyclin-dependent kinase inhibitor 1A)
- Chrnb2 (cholinergic receptor nicotinic beta 2 subunit)
- Clcf1 (cardiotrophin-like cytokine factor 1)
- Ddrgk1 (DDRGK domain containing 1)
- Ephb2 (Eph receptor B2)
- Exosc3 (exosome component 3)
- Exosc6 (exosome component 6)
- Gpr183 (G protein-coupled receptor 183)
- Hmces (5-hydroxymethylcytosine binding, ES cell specific)
- Ifng (interferon gamma)
- Il10 (interleukin 10)
- Il13 (interleukin 13)
- Il13ra1 (interleukin 13 receptor subunit alpha 1)
- Il2 (interleukin 2)
- Il21 (interleukin 21)
- Il2rg (interleukin 2 receptor subunit gamma)
- Il5 (interleukin 5)
- Il7 (interleukin 7)
- Inpp5d (inositol polyphosphate-5-phosphatase D)
- Irs2 (insulin receptor substrate 2)
- Kmt5b (lysine methyltransferase 5B)
- Kmt5c (lysine methyltransferase 5C)
- Mad2l2 (mitotic arrest deficient 2 like 2)
- Mef2c (myocyte enhancer factor 2C)
- Mif (macrophage migration inhibitory factor)
- Mlh1 (mutL homolog 1)
- Mmp14 (matrix metallopeptidase 14)
- Msh2 (mutS homolog 2)
- Nckap1l (NCK associated protein 1 like)
- Nfatc2 (nuclear factor of activated T-cells 2)
- Nsd2 (nuclear receptor binding SET domain protein 2)
- Pagr1 (Paxip1-associated glutamate-rich protein 1)
- Paxip1 (PAX interacting protein 1)
- Pcid2 (PCI domain containing 2)
- Pms2 (PMS1 homolog 2, mismatch repair system component)
- Ppp2r3c (protein phosphatase 2, regulatory subunit B'', gamma)
- Prdm1 (PR/SET domain 1)
- Prlr (prolactin receptor)
- Ptprc (protein tyrosine phosphatase, receptor type, C)
- Rif1 (replication timing regulatory factor 1)
- Sash3 (SAM and SH3 domain containing 3)
- Shld1 (shieldin complex subunit 1)
- Shld2 (shieldin complex subunit 2)
- Shld3 (shieldin complex subunit 3)
- Slc39a10 (solute carrier family 39 member 10)
- Spi1 (Spi-1 proto-oncogene)
- Stat5a (signal transducer and activator of transcription 5A)
- Stat5b (signal transducer and activator of transcription 5B)
- Stat6 (signal transducer and activator of transcription 6)
- Syk (spleen associated tyrosine kinase)
- Tbx21 (T-box transcription factor 21)
- Tcf3 (transcription factor 3)
- Tfrc (transferrin receptor)
- Tgfb1 (transforming growth factor, beta 1)
- Tirap (TIR domain containing adaptor protein)
- Tlr4 (toll-like receptor 4)
- Tnfrsf13c (TNF receptor superfamily member 13C)
- Tnfrsf4 (TNF receptor superfamily member 4)
- Tnfsf13 (TNF superfamily member 13)
- Tnfsf13b (TNF superfamily member 13b)
- Tp53bp1 (tumor protein p53 binding protein 1)
- Vav3 (vav guanine nucleotide exchange factor 3)
- Wnt3a (Wnt family member 3A)
- Xbp1 (X-box binding protein 1)
